Organism: Homo sapiens
Source: Harmonizome dataset TargetScan Predicted Nonconserved microRNA Targets
Set type: microRNA
Association: target gene-microRNA associations predicted using nonconserved miRNA seed sequences
Measurement: association by computational motif search

Genes (796):
AMBP, RASAL2, SLC7A6, RBM17, SPIN1, RTKN2, HDAC1, LDHA, SLC33A1, TMEM50A, IL24, MPC1, SEMA3C, RNASE11, AMBN, CLLU1, TMC7, PHKB, CYTH4, POLR2K, COL21A1, CLRN3, GRIN2A, NBEAL1, NRP2,
ILF2, SERPINA5, TFDP2, GFER, GPX8, PDK4, MGST3, DSC2, NBR1, MEGF6, ADGRG7, TMPRSS3, DPP8, ARMC8, TAFA2, CHST3, ANP32E, SLC25A5, SLC17A4, ACR, ZNF786, MTAP, PATE4, GTF3C2, MTHFD1L,
HMGCR, FRYL, PI16, PIGO, LOC100506688, SLC29A3, ZCCHC3, CREG1, LENEP, MEGF10, CD2BP2, PRPH, OTUB1, FANCD2, WFDC8, EIF2AK3, B4GALNT2, CCL17, FAM163B, EIF4G3, CXCL16, ABCG2, ZWINT, ZNF155, DBNDD2,
NRG2, SFTPA1, RANBP17, DDX39B, CNOT11, ZNF705A, ZNF705D, BRMS1, HSH2D, PAK1, GPNMB, EFCC1, PGD, TMEM237, SELENOH, LRAT, CBLN4, COL6A6, PLEKHA5, MYH14, ADIPOQ, BMP2K, SLC7A3, ADGRF1, FLCN,
TMEM45B, ZKSCAN7, MRTO4, ZFP64, SPATA31J1, ZNF665, BORCS8, LDAF1, MEFV, RBP1, GMNN, GMNC, COQ9, CD3G, MICB, RTP1, MAP3K9, TAC1, NUFIP1, MORC3, DEK, SLC34A2, SUSD1, SUSD2, MYNN,
NTNG1, MMP19, IRX2-DT, HIF3A, CTSV, ANTXR1, SLC35A5, PNPLA2, GOLGB1, C15orf40, APOBEC3F, OCM, BAZ1B, TCERG1, LSP1, SIGLEC10, DNAI1, PIGW, MBL2, RBBP9, APOBEC3G, FMO2, SEPTIN2, PLAGL2, AJUBA,
ZNF528, ODAD1, ELOVL2, TDG, BCL2, EIF4E1B, CFAP53, CENPH, CENPL, CALCOCO2, ALDH1B1, TRIM61, COX6B2, OTOF, SYNJ2BP-COX16, DRC8, CEP57, TCTN2, IL12RB1, ARHGAP20, RABEP2, C9, MFN2, ESAM, SF3B5,
TOX3, GCM1, ZC3HAV1L, JADE1, LCP1, GEMIN7, ACBD4, KLHDC1, CHEK1, MON1B, HLTF, MOB3B, ZG16, DSEL, PROSER2, CCDC179, ZER1, NIP7, SIGLEC14, TMEM139, KCNJ8, COX16, RPS20, KIFC2, SLC16A7,
ERCC2, UBE2A, CHGA, TRIM16, PPID, EIF2AK2, GPR155, SLC5A6, TRMT61A, TOR4A, CPNE4, MILR1, ISLR, PRSS33, ZNF516, CYP1A2, SEPTIN8, VPS26A, CDC50B, PRTFDC1, LBR, DCDC1, INPP5B, SACK1A, CLVS1,
MED24, SRPK1, ATP6V0D2, GTF2IRD2, ZNF530, MASP1, KCTD11, LAMTOR2, TNFSF10, GTF2IRD2B, UPP2, ARRDC1, PIGN, GFRAL, CHRNB4, RBM34, CPLX1, SHE, MRPL21, TCP11L1, NCCRP1, RASSF8, IL6R, ZNF587, ZNF572,
DDX52, CSTF1, CFHR5, RBM48, GNPDA1, CTTNBP2, SART3, RPL32, CEBPD, PLCB1, TPM3, ZNF480, EEF1AKMT2, MPI, ZNF80, DLX6, ZNF365, CLC, SERINC1, CHM, PABIR2, SLC4A3, MANSC1, DACT1, SEL1L,
SNAPC3, EDC3, MYADML2, MRPL44, TTC24, TRAPPC12, PPT1, ANKS4B, ADTRP, CCDC141, SPN, ZNF449, ZNF716, SLC30A5, NAALAD2, ACBD7, MMACHC, RBM8A, LRRC20, SRP14, TBX18, MREG, ABCC4, HAND1, PAPOLB,
AMER1, PLEKHB1, ZNF234, ETFBKMT, AARSD1, MLANA, VPS33A, FARSB, GNPNAT1, LINC02694, TXNDC17, CIPC, GPR37L1, POU2F3, TMEM52B, TRA2A, EHF, PTGER3, GID4, TSHZ1, NIPAL3, APRG1, OXGR1, DBR1, RPL22L1,
NRP1, TRPM8, EEF1A1, MYO7B, NHLRC1, FAHD1, IFT140, ING3, ZC3HAV1, ZNF280D, EPO, SHOX, GNS, OIP5, ZNF527, GRB7, PLAC8, ADAMTS4, H6PD, TMT1A, COL1A2, ARHGAP28, TAT, SERPINE2, FANCE,
SUMO3, ZNF595, ZNF431, PLAC4, CETN2, PICALM, CCDC32, RNF168, CCDC125, LAMC1, GAGE1, SYNM, SP2, EIF4A3, PJA1, MAP1LC3C, ERVFRD-1, IFNAR2, MAX, CYP4V2, CDH17, KDR, ZNF793, COX19, ARSB,
BNIP1, PPM1H, HEXA, LRRC25, GIMAP6, CCT5, MAPRE2, FRMD8, ZNF10, EEF2K, ARL8B, FAM234A, RPP38-DT, TMEM68, F2RL2, TMPRSS11F, SCRT1, PAICS, TMEM178A, C5, ADGRG3, GNPTAB, NEK3, TRMT2B, EZH1,
LOXL2, PHF12, DFFB, C10orf88, C1orf174, DMTN, CIB2, AP1S2, MSL2, PSTPIP2, TBCC, ZNF215, C8orf58, TMIGD1, LONP2, AIRIM, NR2F2, EML1, SLC30A4, MTFMT, GABBR2, TES, RNF185, SPRTN, G6PD,
NCAM2, PRDX3, TANGO2, PGAM5, RASGRP4, MS4A10, CSTF3, MPP2, SPCS3, VWC2L, TTC39C, R3HDM2, SLC36A2, LRTOMT, HHIP, DSPP, MED18, SNTN, TSPAN31, KLHL30, TIMM10B, DEFA1, ZC3H13, DEFA3, TSPYL1,
USP33, CYP2B6, KBTBD12, CD300LG, FEZ1, DCX, PAQR7, LSM5, CACYBP, DEFA1B, MAP2K4, PIP5K1A, ABT1, SYK, INSIG1, TRPM2, STEEP1, ZNF12, ZNF253, COL9A1, CNNM3, ZDHHC21, ZNF506, SS18, SFR1,
PDE6A, RABL6, EPHA10, NONO, SIGLEC8, FCAR, ZNF710, PRKN, REG4, AACS, NDRG3, UQCRB, AMZ1, FZD2, ZNF317, SUPT7L, SMUG1, MRPL49, ZZEF1, TINAGL1, PHKA1, MOCS3, TSPYL6, SPRYD7, PAPOLG,
MDM2, FLACC1, ATAT1, SNX18, GRIN2C, IGF2BP3, SP140L, SUSD5, NUDT15, NDUFV3, CYSLTR2, SPATA6, EXD1, G6PC1, ARMC10, BAALC, ZNF709, ZNF708, DOK1, RAB3D, MRPS18A, NWD1, SCML2, CRIPTO, DNAJC14,
CXCL10, ARHGEF4, PLEC, APOBEC3D, ALG1L2, CD83, MAP9, SREK1IP1, SPRED2, ZNF585B, KCMF1, CRNKL1, ZBTB14, KIAA1755, CHMP1B, PLCXD3, RNF114, SPAG6, ETV3, PTGS2, FASTKD2, TERF1, CZIB, TNFRSF10B, GABPB1,
PRKG1, BLOC1S2, DOCK5, BATF2, CXCR1, MAEL, ELOVL4, CSNK1G1, DAGLB, VMAC, MYORG, ELP3, LETM1, DTWD2, RTN2, SNX15, IP6K1, FAM184B, PECAM1, HAUS4, SLC39A3, POLR1G, NUGGC, GALNT2, HAVCR2,
POGLUT3, PCBD2, ZFP42, GCNT3, TAF8, RMND5A, ACTMAP, TRIM7, ALG10B, ALS2, ODF2L, FSAF1, NFAT5, IRGQ, ZNF112, KCNJ6, CEP104, SATL1, EIF2A, EPB41L4A, HIVEP3, RHD, TRIM6, SLC5A5, OR7D2,
PIK3C2B, MOAP1, C10orf105, SEMA3G, CLSPN, SIPA1L2, RAPGEF6, ZSCAN4, EVL, ABHD17B, PBXIP1, STON1-GTF2A1L, OSBPL10, GRM8, SPTLC1, CCK, ZCCHC14, VENTX, SKA2, FIZ1, DGKA, SEMA4F, PTPMT1, ABCB5, LALBA,
RFT1, SPATA2, MYT1, GPR85, PHTF2, PDE6B, STX2, ZNF639, CARNMT1, SERPINB8, ZNF493, LPCAT3, RALGAPB, STPG1, MRPL32, SMC5, SLC48A1, SLC12A8, HDDC2, CHMP5, PCP4L1, CYP51A1, FMO5, OLFM1, PLXDC1,
ZFP30, SYDE2, CFAP73, MRI1, TGFBR1, PRND, RPS6KA3, NODAL, ALAS2, TTPA, PDLIM3, KIF15, C17orf78, CEP20, PFAS, ZNF100, ERCC1, CSRNP1, ZNF805, CRCT1, STRIP2, MMD, CLEC7A, TRAPPC2, STAT6,
UTS2B, ZNF329, SAMD5, SLC27A1, GTSE1, PDP2, AK9, KCNA6, STAP1, LYRM7, POFUT3, TMEM97, SMIM19, HRH1, ADGRF4, C6orf132, TMEM184A, NUCKS1, FAM110A, FAM220A, BBOF1, CD34, SFXN3, MCMBP, BACH1,
CALB2, UBE2E3, HIP1R, MS4A15, RETREG2, MRO, MGRN1, CTAGE1, MAST3, CD180, JAM3, SERINC5, UBA52, CTNND1, KAZN, TTC14, SKIDA1, RHOF, CCKBR, STXBP5, COL4A6, ZFP1, SLC22A11, TANC1, PA2G4,
CDH23, FUT2, NPAS2, IDH1, PTPN13, AXL, CYP4A11, SNX6, DNAJB4, SOX10, SLC68A1, CLUH, FGF11, HECW2, MARK1, PLIN1, STAT2, STARD7-AS1, ANKRD45, STMND1, STAG3L1, CENPQ, VPS13C, UPK2, TNFRSF11A,
TYK2, FBXL9P, GEMIN8, BID, ZNF490, THAP11, PRELP, ZIK1, GLI3, ORC2, PKD1L2, FOXE3, LRRTM2, ZCCHC17, BAP1, KRT10-AS1, PSG2, SSX2IP, TP63, LRFN5, RIT1, CCSER2, SMU1, KSR1, TBXA2R,
HSDL1, TAF1A, LINC01600, RSKR, RAD51B, MTX3, EIF1AD, MLF2, CDAN1, TMEM128, TBC1D15, TRIM45, OPN4, RAPSN, FAM20A, WDR55, XRCC2, MPHOSPH8, ZNF354C, ACVRL1, TTLL11

Set: hsa-miR-4433
Link: http://www.targetscan.org/cgi-bin/targetscan/vert_70/targetscan.cgi?mirg=hsa-miR-4433
